Organism: Mus musculus
Source: miEAA, miRWalk GO mature

microRNAs (2):
- mmu-miR-124-3p
- mmu-miR-223-3p

microRNA set: GO0045098 type iii intermediate filament
